PMC4821196 F2
Homo sapiens, Enrichr library PFOCR Pathways 2023

Study: PMC4821196
Set type: genes read from a pathway figure of a published paper
Resource: https://pfocr.wikipathways.org/

Genes (9):
ADO, BAX, BDNF, CAT, GSK3B, JUN, MTOR, SST, VIT
